RUNX1 (RUNX family transcription factor 1) (part 8 of 9)
Homo sapiens, UniBind robust binding sites

Method: ChIP-seq peaks with a well-placed motif match, within 1000 bases of a transcription start site; from most of the collection's experiments

Genes with a site, most supported first, continued:
ENSG00000255968, ENSG00000247903, C12orf71, BMAL2-AS1, KLHL42, MANSC4, PTHLH, AC012150.1, AC009318.2, TSPAN11, ENSG00000226472, ENSG00000290531, DNM1L, PKP2, SYT10, ENSG00000270718, RPL7AP74, SLC2A13, LOC105369736, CNTN1, ENSG00000257680, AC006197.2, ENSG00000257896, ARID2, AC025031.4,
AC008035.1, ENSG00000258352, TMEM106C, ENSG00000279840, ADCY6, ADCY6-DT, DRC2, RPL32P27, DDN, C1QL4, DNAJC22, FAM186B, AC131157.1, ASIC1, AC008147.2, ENSG00000271018, RN7SL519P, LETMD1, AC025259.1, ENSG00000258120, KRT2, ENSG00000257389, KRT18, KRT8, SPRYD3,
ATF7-AS1, ATF7, ATF7-NPFF, LINC03233, ENSG00000251151, HOXC9, ENSG00000250654, LINC03234, CMARR, ENSG00000258086, PDE1B, NEUROD4, OR10U1P, OR6C71P, OR6C4, ENSG00000290754, AC009779.5, TMT1B, ITGA7, ENSG00000257390, MMP19, SUOX, TIMELESS, GLS2, ENSG00000285528,
RNU6-343P, NXPH4, MIR6758, MIR616, KIF5A, ARHGEF25, SLC26A10P, OS9, MARCHF9, METTL1, EEF1AKMT3, ENSG00000257921, AC025165.5, LOC101927608, AC080011.1, DPY19L2, ENSG00000255642, RXYLT1-AS1, RASSF3, ENSG00000280320, AC025262.4, ENSG00000213344, ENSG00000256083, HELB, AC073530.1,
RAB11AP2, AC078777.1, IFNG-AS1, SAXO6, CPSF6, ENSG00000257818, AC020656.2, FRS2, TPH2, LINC02444, KCNC2, YWHAQP7, CSRP2, AC124784.1, ENSG00000257199, SYT1, ENSG00000257894, PTPRQ, AC074031.1, PPFIA2, ENSG00000258358, RASSF9, NTS, LINC02392, DCN,
LINC01619, MTCH2P2, AC073655.1, AC073655.2, MIR5700, TMCC3, LOC100287148, ENSG00000257666, PGAM1P5, HAL, ENSG00000257878, ENSG00000257169, AC007656.1, PAFAH1B2P2, ENSG00000257489, GOLGA2P5, GAS2L3, ANO4, AC138360.1, UTP20, GNPTAB, ASCL1, C12orf42, LINC02401, NOPCHAP1,
NUAK1, AC079174.1, CKAP4, TMEM263-DT, RNA5SP371, PRDM4-AS1, WSCD2, ENSG00000257221, RNU7-169P, LINC01486, RN7SKP250, FAM222A-AS1, ENSG00000279925, CCDC63, VHRT, MIR6760, ENSG00000244060, ENSG00000229186, TRAFD1, RPL7AP60, RPH3A, AC004551.1, AC089999.2, ENSG00000257359, TBX5,
RN7SKP216, AC026765.2, AC012157.2, ENSG00000257883, ENSG00000290033, AC026368.1, KSR2, WSB2, SPPL3, ENSG00000286493, CAMKK2, AC084018.1, TIALD, AC069503.1, LINC02985, HCAR3, ENSG00000280120, ENSG00000286092, AC068790.3, AC068790.6, ENSG00000178882, LOC105370047, MIR5188, AACS, LINC00939,
LINC02826, ENSG00000280364, ENSG00000256310, LINC02372, LOC105370061, ENSG00000256502, LINC00507, GLT1D1, FZD10, FZD10-AS1, ENSG00000279940, AC073862.1, ENSG00000280200, ENSG00000226356, AC140118.1, AC117500.3, AC131009.2, AC137590.2, AC148477.4, ENSG00000279023, LRCOL1, RNA5SP379, ENSG00000121388, ENSG00000226352, ZMYM2,
ENSG00000260131, ENSG00000279135, ENSG00000233851, ENSG00000180172, MIPEPP3, LOC101928764, ENSG00000230022, ENSG00000234685, ENSG00000262619, ENSG00000289217, TNFRSF19, MIPEP, PCOTH, PABPC3, ENSG00000289006, AMER2, ATP8A2, LINC00415, RNF6, AL138966.2, AL136439.1, GSX1, PDX1, CDX2, ENSG00000235115,
FLT1, ENSG00000279393, ENSG00000179141, LINC00572, MEDAG, TEX26-AS2, AL627232.1, AL161891.1, ENSG00000280431, MAB21L1, DCLK1, SMAD9, TRPC4, ENSG00000287477, ENSG00000225350, STOML3, ENSG00000214222, RGCC, ENSG00000288600, ENSG00000233259, TNFSF11, ENSG00000289852, ENSG00000277831, SMARCE1P5, TPT1,
ENSG00000170919, ERICH6B, SIAH3, LINC01198, LPAR6, RNA5SP28, MIR4703, ENSG00000291255, AL445288.1, ENSG00000206854, RPL37P21, RNU6-80P, LINC00347, KCTD12, AC000403.1, AL160154.1, ENSG00000225530, AL354811.1, ENSG00000289204, HS6ST3, MBNL2, AL161896.1, GAPDHP22, ENSG00000218502, AL355338.1,
ENSG00000234445, POGLUT2, BIVM-ERCC5, AL163534.1, AL355810.1, MIR8073, COL4A2-AS1, CARS2, LINC00567, PRECSIT, ARHGEF7-AS2, SALL4P4, SOX1, F10-AS2, MIR8075, LINC00552, LINC00454, RASA3, OR4K3, ENSG00000258541, OR4K15, OR4U1P, OR11H6, ENSG00000258806, OR11H4,
ENSG00000238344, CCNB1IP1, RPS26P9, LOC101929718, AL161668.4, RNASE8, AL161668.1, OR5AU1, ENSG00000256385, ENSG00000255664, ENSG00000256350, TRAV6, TRAV8-3, TRAV9-2, ENSG00000258482, TRAV12-3, TRAV17, LOC100419912, TRAV20, TRAV21, TRAV25, TRAV30, TRAV33, TRAV26-2, TRAV40,
TRDJ2, TRAJ57, TRAJ56, TRAJ47, TRAJ43, TRAJ35, TRAJ34, TRAJ33, TRAJ32, TRAJ26, TRAJ25, TRAJ19, TRAJ18, TRAJ17, TRAJ14, TRAJ13, OR6J1, MMP14, C14orf93, CEBPE, BCL2L2-PABPN1, AL049829.2, EFS, MYH7, ZFHX2,
AP1G2-AS1, AP1G2, JPH4, AL135999.3, AL136419.3, CARMIL3, FITM1, PSME1, NYNRIN, CMA1, AL161663.2, NOVA1, NOVA1-DT, AL133372.2, ENSG00000258968, ENSG00000289111, NPAS3, ENSG00000279423, BAZ1A, RPL23AP70, DPRXP3, KRT18P6, INSM2, SFTA3, SLC25A21,
SLC25A21-AS1, MIPOL1, GEMIN2, ENSG00000258509, RRAGAP1, AL049870.3, LOC100422641, AL133485.3, ENSG00000258440, PTGER2, ENSG00000289424, AL365295.1, RPS3AP46, ATG14, AL355073.1, LINC02284, LOC101927690, OTX2, ENSG00000180189, RNU6-341P, DACT1, GPR135, RTN1, RPL17P2, LOC101927702,
AL390816.1, ENSG00000258411, SPTB, ENSG00000288779, GPX2, RAB15, AL359232.1, AL121820.2, AL133313.1, ACTN1-DT, ENSG00000289180, TTC9, TTC9-DT, ENSG00000259115, GTF3AP2, ENSG00000259079, ENSG00000239544, PAPLN, ACOT6, NDUFB8P1, AC005225.2, MIDEAS-AS1, LINC02274, AC005479.2, LTBP2,
FCF1, AREL1, PGF, NEK9, AL049780.2, ENSG00000258740, JDP2, ENSG00000259319, ENSG00000289918, LINC01629, AC007686.2, AC007375.3, MIR1260A, ISM2, MTND4P33, ENSG00000258923, FLRT2, RNU6-835P, LINC00642, AL135818.2, AL135818.3, ENSG00000279286, AL133240.1, CHGA, BTBD7,
UNC79, ASB2, IFI27L2, PPP4R4, SERPINA6, SERPINA2, SERPINA1, GSC, ENSG00000285205, ENSG00000287111, CLMN, LINC02292, BDKRB2, ENSG00000258691, LOC105370645, AL158800.1, LINC02312, ENSG00000258511, LINC02914, AL132796.1, DEGS2, MIR345, AL157871.2, BEGAIN, AL163974.1,
ENSG00000289278, MEG3, ENSG00000275134, SNORD113-8, SNORD114-17, SNORD114-18, SNORD114-19, LOC124903419, MIR381, MIR487B, MIR539, MIR889, MIR323B, ENSG00000258404, LINC00239, MOK, RNU6-244P, MIR4309, ENSG00000259515, CDC42BPB, ENSG00000289207, ENSG00000288610, KIF26A, ENSG00000258748, MTA1,
MTA1-DT, AL928654.2, CRIP1, ENSG00000257341, IGHD2-21, IGHD2-15, ENSG00000254279, IGHV1-2, IGHV7-4-1, IGHVIII-5-1, IGHVIII-5-2, IGHV3-7, IGHV3-64D, IGHV1-14, IGHVII-15-1, ENSG00000289598, IGHV3-21, IGHV1-24, IGHVIII-26-1, IGHV7-27, IGHV3-29, IGHV3-30, IGHV3-30-2, IGHV3-32, IGHV3-37,
IGHV3-38, IGHVIII-38-1, IGHV1-45, IGHV1-46, ENSG00000229092, IGHVII-49-1, IGHV3-52, IGHV4-55, IGHV3-57, IGHV1-58, IGHV3-60, IGHV3-64, IGHV2-70D, IGHVIII-76-1, IGHV3-79, IGHV1OR15-9, ENSG00000259337, ENSG00000290326, LOC283683, ENSG00000279735, RNA5SP390, OCA2, APBA2, MTMR10, ARHGAP11A,
ENSG00000262728, ARHGAP11A-SCG5, LOC124900367, LOC105370759, RYR3, RYR3-DT, CHRM5, ENSG00000287973, GJD2, GJD2-DT, ENSG00000280396, ENSG00000259580, AC023908.1, GPR176-DT, SRP14, SRP14-DT, ENSG00000137843, ENSG00000279409, RPLP0P10, DISP2, ENSG00000289148, BAHD1, SPINT1, SPINT1-AS1, RHOV,
ENSG00000274798, ENSG00000259838, MGA, AC039056.1, PLA2G4D, EPB42, TGM5, ATP5PDP1, RNU6-354P, MIR1282, FRMD5, AC009996.1, B2M, DUOXA2, DUOX2, ENSG00000179362, AC090527.3, LOC124900354, USP50, RPL32P30, TMOD2, AC026770.1, AC090970.2, AC023906.3, MYO5C,
ONECUT1, LOC101928499, WDR72, ENSG00000259550, UNC13C, PRTG, ENSG00000261072, RPS13P7, ENSG00000289948, LIPC, MIR2116, AC092079.2, ENSG00000273721, ENSG00000286457, C2CD4B, LOC107984784, TLN2, CA12, HERC1, SNX22, PCLAF, ENSG00000259316, AC100830.2, IGDCC3, IGDCC4,
AC011939.2, ENSG00000259924, TIPIN, SMAD6, SKOR1-AS1, CALML4, CLN6, ENSG00000260007, ANP32A, ENSG00000259286, SPESP1, SPESP1-NOX5, ENSG00000259496, AC026583.1, SALRNA2, ENSG00000259532, LARP6, ENSG00000259781, GRAMD2A, AC100827.4, LOXL1, CYP11A1, ENSG00000261821, EDC3, SCAMP5,
ENSG00000260152, CIMAP1C, NRG4, ENSG00000259652, LOC105370906, TBC1D2B, CIB2, CRABP1, CHRNA3, ENSG00000290426, ADAMTS7, LOC390614, RASGRF1, TMED3, MINAR1, AC015871.4, ENSG00000279719, CTXND1, ARNT2, ARNT2-DT, ABHD17C, AC023302.1, ENSG00000289704, CPEB1, CPEB1-AS1,
FSD2, BNC1, ENSG00000259404, ENSG00000259609, ENSG00000291062, AC012291.2, ENSG00000259375, ENSG00000279708, RNU6-132P, MESP1, ARPIN, ARPIN-AP3S2, ZNF710, MIR3174, RN7SL346P, AC018946.1, CRTC3, AC103739.1, AC103739.2, SV2B, AC127520.1, AC123784.1, FAM174B, ENSG00000272298, AC108457.1,
ENSG00000258754, RNU2-3P, AC012409.1, LINC02251, LINC02351, FAM169BP, LUNAR1, ENSG00000259430, ENSG00000259381, AC015712.4, ENSG00000272639, LRRK1, ENSG00000279970, ENSG00000259464, RNU6-807P, ENSG00000260803, Z69720.1, PGAP6, CAPN15, ENSG00000277142, FBXL16, Z97653.1, CIAO3, RPUSD1, CHTF18,
AC009041.1, PRSS29P, AL031600.2, CLCN7, PTX4, AL031710.2, MAPK8IP3-AS1, NDUFB10, SYNGR3, NPW, RAB26, TRAF7, SNORD60, SNHG19, ENSG00000281010, CASKIN1, AC009065.7, TBC1D24, ENSG00000279162, PRSS27, ZG16B, PRSS22, AC003965.2, FLYWCH1-AS1, KREMEN2,
PKMYT1, LOC100128770, BICDL2, MMP25, AC108134.3, AJ003147.1, TRIDDENT, SRL, ENSG00000288935, GLIS2, NMRAL1, SEC14L5, AC026458.2, RNU7-99P, TMEM114, ABAT, AC087190.3, AC027277.1, EMP2, ENSG00000280153, AC007014.1, MIR548H2, CPPED1, MIR193BHG, LINC02130,
PDXDC1, AC138932.5, RRN3, ENSG00000260735, MARF1, MIR484, ABCC1, ENSG00000261448, AC009152.6, GDE1, IQCK-AS1, GPRC5B, THUMPD1, DNAH3, LDAF1, CRYM, SMG1P3, AC092119.3, ENSG00000280400, SCNN1G, GGA2, ENSG00000260714, ENSG00000262587, LCMT1P1, LOC102723536,
AC009035.1, IL4R, AC106739.1, LOC100128079, TPRKBP2, SULT1A2, ENSG00000288656, ENSG00000289755, ENSG00000289756, AC145285.3, AC133550.2, CD19, ENSG00000198106, ENSG00000289029, ENSG00000290680, ENSG00000205534, ENSG00000279583, KIF22, PRRT2, ENSG00000280893, TAOK2, DOC2A, AC116348.3, ENSG00000261680, ENSG00000260113,
ENSG00000288983, PHKG2, ZNF629, CTF1, STX1B, AC135050.3, PRSS53, PRSS8, TRIM72, ZNF843, AC026471.4, TGFB1I1, ENSG00000280132, ENSG00000261457, ENSG00000259874, ENSG00000261289, ENSG00000260584, ENSG00000261259, ENSG00000259990, ENSG00000283065, ENSG00000261299, NETO2, ENSG00000260281, RPL23AP72, AC007861.2,
AC007610.2, BRD7, AC007493.2, ENSG00000287909, AC007496.1, IRX5, LPCAT2, CAPNS2, AC009102.1, ENSG00000279764, ENSG00000260549, ENSG00000291105, MT1E, MT1JP, MT1A, ENSG00000205361, ENSG00000291095, MT1F, MT1X, ENSG00000259827, NUP93-DT, CETP, PLLP, CCL22, CX3CL1,
ADGRG3, ENSG00000288753, MIR6772, NDRG4, RNU6-103P, GOT2, ENSG00000245768, RNU4-58P, CDH11, AC092138.1, CDH5, ENSG00000246898, CES4A, ENSG00000289415, RN7SL543P, B3GNT9, FBXL8, ELMO3, AC027682.6, AC027682.4, PSKH1, SLC12A4, ENSG00000262962, DUS2, DDX28,
ESRP2, RNU4-30P, AC126773.6, ENSG00000260371, LOC100420066, ENSG00000291265, RNU6-23P, RPS27P26, MTSS2, ENSG00000279412, HYDIN, ENSG00000261611, MARVELD3, AC009097.2, PHLPP2, AC009097.3, ENSG00000279591, RPS4Y1P1, CTRB1, CHST6, ENSG00000262583, ENSG00000287194, VAT1L, RPS3P7, AC009159.1,
LINC01229, MAFTRR, LINC01228, ENSG00000279021, PPIAP51, SDR42E1, ENSG00000260018, RNA5SP433, CRISPLD2, ENSG00000289551, MIR5093, CLMB, ENSG00000279907, ENSG00000269667, FOXF1, MTHFSD, FLJ30679, LOC124903750, SLC7A5-AS1, SLC7A5, AC134312.6, ENSG00000260420, ZNF469, ZFPM1, ZFPM1-AS1,
ENSG00000205018, LINC00304, CDH15, RNU6-430P, ENSG00000198211, CENPBD1P, AFG3L1P, URAHP, RPH3AL-AS1, AC015853.1, TLCD3A, AC087392.5, NXN, AC144836.1, RN7SL105P, WDR81, RTN4RL1-AS1, ENSG00000262810, LOC101927839, SAMD11P1, RAP1GAP2-AS1, OR1E1, TRPV3, AC027796.1, CTNS,
SHPK, ENSG00000262304, RPL21P125, EMC6, TAX1BP3, AC087292.1, ENSG00000261868, SPNS2, CXCL16, C17orf107, ENO3, MIR6864, MIR6865, AC004706.1, MIR4520-1, MIR4520-2, TEKT1, AC027763.2, ALOX12, AC040977.1, SLC16A11, CLDN7, ENSG00000262302, SLC2A4, AC003688.2,
TNK1, PLSCR3, AC113189.1, FGF11, SOX15, FXR2, TMEM88, ENSG00000280046, CHD3, ENSG00000214999, ALOXE3, ENSG00000288993, TMEM107, ENSG00000266824, RNF222, NTN1, RCVRN, AC005291.1, AC005323.1, AC015908.4, RNU6-1065P, LINC02093, HS3ST3A1, MGC12916, MIR4731,
ENSG00000223544, ENSG00000251537, AC005324.5, ENSG00000227790, ENSG00000290377, ADORA2B, AC093484.4, LOC124903940, ZNF624, ENSG00000260328, ENSG00000278864, AC055811.3, SREBF1, FLII, ENSG00000154874, ENSG00000291090, FOXO3B, ZNF286B, TVP23B, LOC124904114, ENSG00000265185, ENSG00000227078, AC004448.1, ALDH3A1, KRT17P6,
ENSG00000265916, ENSG00000236504, AC087393.2, LINC01563, ENSG00000289453, AC129926.2, LINC03146, SYPL1P2, ITM2BP1, LGALS9, LYRM9, ENSG00000266202, NLK, PYY2, LOC112267992, VTN, AC002094.4, ENSG00000279532, SLC46A1, AC015917.2, UNC119, RSKR, AC005726.1, ENSG00000264066, MIR451B,
MIR144, MIR4732, MIR451A, AC024267.3, DHRS13, ENSG00000263781, LOC100421028, RNU6-920P, AC104984.1, GOSR1, KRT17P3, RNF135, RAB11FIP4, MIR4724, ENSG00000277511, LNCMB1, CDK5R1, LOC105371735, ENSG00000265356, TMEM132E, TMEM132E-DT, ENSG00000266981, AC015911.5, SLFN14, RASL10B,
GAS2L2, CCL3, CCL4, AC243829.2, AC243829.1, LOC105371749, ZNHIT3, YWHAEP7, LOC101929494, SRCIN1, MIR4726, LOC105371762, CISD3, PCGF2, FBXO47, CACNB1, MED1, GRB7, LRRC3C, AC090844.2, KRTAP2-5P, KRTAP9-6, KRT35, KRT16, KRT17,
KLHL10, C17orf113, KAT2A, MIR548AT, AC107993.1, EZH1, RNU6-470P, ENSG00000267604, CD300LG, FAM215A, ENSG00000267166, AC007993.2, PPY, PYY, MIR6782, AC003102.1, ENSG00000288877, RUNDC3A, MEIOC, HIGD1B, AC015936.2, HEXIM2, ENSG00000224505, HEXIM2-AS2, AC091132.2,
ENSG00000264070, ENSG00000280022, CRHR1, ENSG00000291018, ENSG00000261575, MYL4, AC068234.3, SP6, SNX11, SKAP1, HOXB2, HOXB-AS1, HOXB9, PRAC2, MIR3185, ENSG00000277542, ENSG00000270781, IGF2BP1, AC091133.3, AC027801.3, SAMD14, ACSF2, EPN3, CACNA1G-AS1, ABCC3,
ANKRD40CL, ENSG00000248702, AC091062.1, TOM1L1, MMD, AC004584.1, RNF126P1, ENSG00000279281, ENSG00000229590, LPO, RNU1-108P, PPM1E, SMG8, MIR4729, WFDC21P, APPBP2, ENSG00000259349, MRC2, LOC107985020, MARCHF10, MARCHF10-DT, KCNH6, ENSG00000125695, GH2, AC127029.2,
AC005803.1, SNORD104, SNHG25, SNORA50C, ENSG00000281311, SMURF2, ENSG00000290457, ENSG00000266155, AXIN2, RPL36AP48, AC007448.3, HELZ, ENSG00000266473, AC007448.5, PRO1804, KCNJ16, AC007423.1, RNU7-155P, CPSF4L, CDC42EP4, KIF19, FADS6, ENSG00000265342, TMEM94, LLGL2,
SAP30BP-AS1, TRIM47, CDK3, SRP68, RNF157, RHBDF2, PRCD, RNU6-97P, AC016168.4, AC111182.1, LINC01993, ENSG00000289922, AC022966.2, CEP295NL, AC100788.1, C1QTNF1-AS1, ENGASE, AC021534.1, LINC01978, ENSG00000289689, AC124319.1, RPL31P7, AC127496.3, LOC400627, AC027601.3,
ENSG00000260005, AC027601.4, SLC38A10, ENSG00000289913, BAHCC1, ENSG00000279692, MIR3186, TSPAN10, HGS, ARL16, PCYT2, ENSG00000263585, AC129510.1, CD7, SECTM1, HEXD, OGFOD3, ENSG00000279744, AC124283.3, ENSG00000262147, FN3K, AC087222.1, MIR8078, ROCK1P1, CLUL1,
ENSG00000263505, LOC105371956, ENSG00000235422, EMILIN2, ENSG00000289061, DLGAP1-AS6, AP002478.2, ENSG00000265316, EPB41L3, TMEM200C, LOC121725015, AP001021.3, L3MBTL4-AS1, ENSG00000266441, PTPRM, LOC124904242, ENSG00000266149, COP1P1, TOMM20P3, MTCL1, AP005899.1, AP005432.1, AC006238.1, AP005271.1, AP006219.3,
AP005120.1, LINC01255, AP001109.1, ENSG00000267661, ENSG00000279285, ENSG00000280302, AP005264.1, TUBB6, AP001198.2, C18orf15, OR4K8P, ENSG00000265015, LOC124900410, GREB1L-AS1, MIR320C1, ENSG00000264289, AC091588.1, ENSG00000289624, RBBP8-AS1, LAMA3, CABYR, HRH4, AC104961.1, AC090206.1, ENSG00000263846,
AQP4, DSC2, DSG2, TTR, DSG2-AS1, AC009831.3, GAREM1, LOC112268208, CCDC178, ZSCAN30, ZNF271P, AC011815.1, MOCOS, COSMOC, RN7SKP182, MIR924HG, LINC01902, ENSG00000267101, LOC100422497, RNY4P37, ST8SIA5-DT, IER3IP1, ENSG00000267228, ENSG00000286583, ENSG00000266984,
ENSG00000277907, ENSG00000280335, AC044840.1, RPL17-C18orf32, RPL17, SNORD58B, SNORA37, ONECUT2, ATP8B1, AC105105.3, ALPK2-AS1, ZNF532, RAX, ENSG00000267269, MC4R, LOC100421385, AC090409.1, AC027514.2, AC090358.1, CDH7, AC040896.1, CCDC102B, ENSG00000264444, ENSG00000288828, ENSG00000278971,
LOC124904358, TSHZ1, ENSG00000287295, ZNF516-AS1, ENSG00000266312, ENSG00000276397, ENSG00000265261, ENSG00000278330, AC125437.1, ENSG00000286186, KCNG2, AC114341.2, HSBP1L1, ENSG00000282508, MIER2, AC010641.2, GZMM, AC004449.1, FGF22, AZU1, R3HDM4, KISS1R, ENSG00000288704, AC005329.2, AC005329.3,
APC2, MEX3D, ENSG00000267125, AC012615.1, PLEKHJ1, SF3A2, MIR6789, JSRP1, RNU6-993P, ENSG00000105694, AC092068.2, ZNF555, ENSG00000267063, AC119403.1, ENSG00000279599, TBXA2R, AC005954.2, SNORD37, EEF2, EBI3, STAP2, LRG1, ENSG00000267385, AC005594.1, LOC105372253,
RANBP3, RANBP3-DT, ENSG00000284490, TUBB4A, TNFSF9, ENSG00000269546, ADGRE1, ENSG00000290427, INSR, SAXO5, MCOLN1, XAB2, PET100, ENSG00000268400, AC008763.1, ENSG00000269711, RPL21P129, PRR36, ANGPTL4, HNRNPM, ENSG00000279827, ZNF414, OR7G1, OR7E25P, OR7E24,
ZNF699, ZNF177, ENSG00000283108, RPL10P15, AC008742.1, COL5A3, C3P1, AC020931.1, ICAM5, ICAM4-AS1, LSM2P1, MIR6793, MIR6886, SPC24, ENSG00000279807, ENSG00000289985, LOC100289333, ZNF709, ENSG00000269755, ENSG00000269242, MAN2B1, WDR83, AC018761.1, GET3, GCDH,
FARSA-AS1, AC092069.1, GADD45GIP1, DAND5, NFIX, ENSG00000267598, MRI1, ZSWIM4, RN7SL619P, ENSG00000267519, SMIM46, ENSG00000267147, SLC1A6, TEKTL1, AC004257.1, PGLYRP2, LOC100422106, UCA1, LOC729654, OR1AB1P, ENSG00000267517, ENSG00000279198, KLF2-DT, ENSG00000280332, ENSG00000289330,
TMEM38A, ENSG00000269095, AC010463.3, AC010319.5, PGLS, PGLS-DT, MPV17L2, LRRC25, COMP, TMEM161A, ENSG00000280282, CILP2, PBX4, ENSG00000270402, AC011477.9, ENSG00000267383, ZNF66, ZNF85, ENSG00000289297, ZNF714, LOC105372321, LINC00664, BNIP3P26, AC123912.1, AC123912.4,
AC123912.2, ZNF100, ZNF257, AC073539.3, LINC01785, ZNF492, ZNF99, BNIP3P8, ENSG00000290593, PLEKHF1, URI1, ZNF536, AC005597.1, LINC01837, AC011518.1, RGS9BP, ENSG00000267714, AC008738.3, AC008738.5, CEBPA, CEBPA-DT, PEPD, ENSG00000277013, GARRE1, LINC02965,
ZNF30, ENSG00000270876, SCN1B, MIR6887, LGI4, FAM187B, AC002128.1, FFAR2, DMKN, U2AF1L4, ENSG00000188223, PSENEN, ENSG00000267120, ARHGAP33, KIRREL2, LINC01535, ZNF793, ZNF793-AS1, ZNF571-AS1, ENSG00000267319, GGN, SPRED3, MAP4K1-AS1, FBXO17, AC011455.6,
FBXO27, ACP7, PAK4, NCCRP1, ENSG00000268510, ENSG00000213926, DLL3, ENSG00000275395, CCNP, SERTAD3-AS1, ITPKC, CYP2T1P, B3GNT8, ENSG00000291001, AC243967.3, ARHGEF1, GRIK5, CEACAM1, LINC03078, ETHE1, LYPD5, AC006213.2, ENSG00000267191, ZNF227, ZNF233,
ENSG00000267173, ZNF285, ENSG00000267188, ZNF229, PVR, APOC1, AC011481.1, RELB, RNU6-611P, AC005757.1, NKPD1, MARK4, ERCC2, MIR330, FOXA3, ENSG00000269151, PNMA8B, PTGIR, GNG8, AC008635.1, NPAS1, C5AR2, MEIS3, ENSG00000279861, ZNF541,
SNORD23, BSPH1, GRIN2D, KCNJ14, SULT2B1, SACK1E, CA11, MAMSTR, FUT1, AC026803.1, ENSG00000267099, CGB7, LIN7B, TRPM4, AC011450.1, ENSG00000268157, KASH5, LOC101928295, RPS11, CPT1C, ADM5, AC011495.3, TSKS, SIGLEC16, ENSG00000269540,
MYH14, KCNC3, GARIN5A, EMC10, ENSG00000268518, ASPDH, C19orf48P, TMEM277P, KLK1, KLK4, ENSG00000268336, ENSG00000268711, SIGLEC8, SPACA6, ZNF613, ENSG00000123870, LOC137778871, ZNF888, ENSG00000269646, ZNF677, ENSG00000269842, PRKCG, TMC4, MBOAT7, RPS9,
AC245052.1, LILRA4, LENG9, LILRA2, LILRB1, TNNT1, TMEM150B, COX6B2, ZNF304, AC005261.2, ZNF17, TPRG1LP1, ZNF154, ZNF552, ZNF135, LINC02560, FAM110C, LOC105373346, LINC01875, PXDN, AC093390.2, ENSG00000288786, LINC01250, AC019118.2, AC010907.2,
ALLC, LINC00487, RNF144A, U91324.1, ENSG00000225642, GRHL1, LOC105373422, FLJ33534, CIMIP5, ENSG00000239899, NTSR2, AC009486.2, LOC105373436, AC068286.1, MYCN, AC010745.4, ENSG00000289364, CYRIA, VSNL1, KCNS3, MATN3, RPS16P2, SDC1, GDF7, APOB,
LOC100507562, ENSG00000234207, ENSG00000235497, AC009242.1, ENSG00000276087, FAM228A, LOC105374328, AC013267.2, POMC, LINC01381, ENSG00000235072, ENSG00000217643, GAREM2, HADHA, HADHB, CENPA, MAPRE3-AS1, TMEM214, ENSG00000229122, CGREF1, ABHD1, NRBP1, KRTCAP3, GCKR, ENSG00000277035,
FOSL2-AS1, ENSG00000227938, SNORD53, SNORD53B, PCARE, CAPN14, ENSG00000223951, ENSG00000187999, EIF2AK2, ENSG00000225402, RNU6-951P, LINC02613, ASS1P2, ARHGEF33, LOC375196, TMEM178A, THUMPD2, ENSG00000288992, LOC101929667, RNU4-63P, PKDCC, ENSG00000286796, C1GALT1C1L, ENSG00000276229, ENSG00000277809,
SIX3, SIX3-AS1, SIX2, AC093702.1, RPL36AP14, EPAS1, LOC124906002, STPG4, RPL18AP6, ENSG00000235369, PSME4, ENSG00000235937, CIMIP6, AC092839.2, RNU7-81P, ENSG00000227799, ENSG00000289606, ENSG00000202344, ENSG00000272180, ENSG00000229805, LOC100129434, ENSG00000233723, RNU6-508P, RPL26P13, ENSG00000271707,
AC010733.2, ENSG00000232713, ENSG00000237522, RNA5SP95, ENSG00000212978, DEMA1, ENSG00000229831, ENSG00000242735, AC093159.1, ENSG00000251775, LINC00309, ENSG00000290118, ENSG00000237217, LGALSL, ENSG00000223935, ENSG00000172974, ENSG00000237979, ENSG00000232046, ENSG00000235968, ENSG00000229462, LINC01888, LINC01890, RNU6-1216P, RNA5SP96, ENSG00000232228,
ADD2, RN7SL160P, ANKRD53, ENSG00000289615, NOTO, ALMS1-IT1, LOC112268419, ENSG00000279201, DCTN1-AS1, ENSG00000234521, AC005041.4, PCGF1, M1AP, EVA1A-AS, EVA1A, MRPL19, CTNNA2, LRRTM1, RPL37P10, ENSG00000228225, ENSG00000182814, ENSG00000213400, TCF7L1, VAMP5, RNU1-38P,
MRPL35, ANKRD36BP2, IGKV4-1, IGKV2-4, IGKV2D-40, TEKT4, MAL, ENSG00000233850, AC103563.2, KCNIP3, AC008268.1, ADRA2B, STARD7, ENSG00000204685, CNNM4, FAM178B, ANKRD36B, LOC124900516, ZAP70, VWA3B, YWHAQP5, ENSG00000226034, ENSG00000230140, TBC1D8, TBC1D8-AS1,
RPS6P3, ENSG00000281162, ENSG00000289167, IL36R, SLC9A2, RPL23AP27, ENSG00000288565, POU3F3, AC018730.1, MRPS9, MRPS9-AS2, ENSG00000235522, ECRG4, AC108868.1, AC016994.1, ENSG00000226905, SULT1C3, AC108463.2, AC093675.2, RGPD8, AC012442.2, PAX8, ENSG00000289035, AC110769.1, ENSG00000231926,
EN1, MTATP6P26, INHBB, ENSG00000286481, LINC01826, ELOAP1, MTND5P22, LOC105373604, AC010976.1, ENSG00000272789, LIMS2, ENSG00000229758, ENSG00000289374, LINC02572, ENSG00000286957, NOC2LP1, RNU6-848P, MIR4784, SMPD4BP, MZT2A, LINC01087, LYPD1, AC092623.1, RNA5SP104, VDAC2P4,
ENSG00000289974, RN7SKP141, NXPH2, ENSG00000229104, LRP1B, AC013437.1, AC092652.2, QTMAN-AS1, ENSG00000273537, ENSG00000277444, ENSG00000287115, AC023128.1, ENSG00000231079, LYPD6B, LYPD6, KCNJ3, AC061961.1, AC074099.1, ERMN, MIR6888, PLA2R1, ENSG00000225813, TBR1, DPP4, ENSG00000230918,
FIGN, ENSG00000237844, GRB14, SCN3A, AC011303.1, CSRNP3, RN7SKP152, SCN7A, MIR4774, UBE2V1P6, ENSG00000231550, LINC01124, ENSG00000288958, DLX1, AC104088.3, ENSG00000230104, OLA1, LINC01305, RNU6-1290P, HOXD3, AC009336.1, LINC01116, AC011998.3, AC010680.2, TTN,
CCDC141, SESTD1, ZNF385B, MIR1258, UBE2E3, ENSG00000236153, CERKL, FRZB, ITGAV, ENSG00000231739, MIR1245A, MIR1245B, AC133106.1, ENSG00000213601, AC013468.1, AKAP19, HIBCH, STAT4-AS1, TMEFF2, ENSG00000226242, LOC100419812, RNU6-169P, LINC01825, LINC01827, HECW2,
GTF3C3, BOLL, PLCL1, LINC01923, AOX1, ENSG00000244301, BICD1P1, SCYL2P1, ENSG00000289026, ABI2, AC080075.1, ICOS, PARD3B, NRP2, ENSG00000225216, ZDBF2, ADAM23, AC010731.2, ENSG00000237892, AC007879.2, SAILR, CRYGD, H3P9, ENSG00000232409, UNC80,
ERBB4, AC108066.1, AC108066.2, VWC2L, ATIC, ENSG00000237525, AC093382.1, MREG, ENSG00000279348, LINC01280, RN7SKP43, RPL7L1P9, CXCR2, AC021016.2, SLC11A1, CFAP65, AC114803.1, SPEG, AC019211.1, SGPP2, FARSB, ENSG00000234193, SERPINE2, ENSG00000289265, COL4A4,
COL4A3, SCYGR5, DAW1, ENSG00000183514, ENSG00000231534, SLC16A14, ENSG00000279964, LINC01907, ENSG00000230385, GPR55, AC012507.3, C2orf72, AC009407.1, PSMD1, HTR2B, AC017104.1, AC017104.3, NMUR1, RN7SL499P, ENSG00000277986, AC068134.2, CHRNG, SNORC, NGEF, ENSG00000289129,
AC013726.1, USP40, UGT1A5, RPL17P11, UGT1A3, MSL3P1, ENSG00000279809, TRPM8, ENSG00000279218, ENSG00000280744, SH3BP4, PRLH, RAB17, RAB17-DT, ERFE, LINC02610, AC012485.1, IFT54, AC079612.2, GPC1, RNPEPL1, ENSG00000219159, FARP2, DTYMK, ENSG00000235351,
DEFB129, SLC52A3, RAD21L1, SIRPA, AL117335.1, ENSG00000226644, ENSG00000286022, AL121899.4, SNORD86, SNORD57, SNORD56, SNORA51, ENSG00000241690, C20orf141, AVP, SLC4A11, AL109976.1, LOC124904983, ADAM33, SIGLEC1, HSPA12B, MIR103A2, ENSG00000226608, ADRA1D, AL139350.1,
PRNP, LINC00654, CASC20, BMP2, ENSG00000182621, AL158042.1, AL161938.1, BTBD3-AS1, SEL1L2, MACROD2, AIMP1P1, DSTN, RBBP9, DTD1, SLC24A3, AL136090.1, ENSG00000287430, LOC124904880, ENSG00000280229, NKX2-4, LOC105372558, LOC284788, RNA5SP478, LOC124904965, ENSG00000286117,
CST5, CSTP1, ENSG00000290390, ENSG00000236168, VSX1, LOC284798, AL035252.5, AL078587.1, AL078587.2, ENSG00000282870, ENSG00000282995, FRG1BP, MCTS2, MIR3193, BCL2L1-AS1, DUSP15, KIF3B, ENSG00000287850, BPIFB4, ENSG00000181741, AL109923.1, ENSG00000231034, TP53INP2, AL109824.1, NCOA6,
LOC124900460, MIR1289-1, ENSG00000272897, RBM39, ENSG00000289872, TGIF2-RAB5IF, AL034422.1, VSTM2L, TTI1, RPRD1B, TGM2, LBP, RALGAPB, Z98752.1, SGK2, GDAP1L1, MIR3646, ADA, ENSG00000283440, KCNK15, LINC01260, PABPC1L, SLPI, MATN4, RBPJL,
SDC4, WFDC2, WFDC10A, WFDC10B, MIR3617, TNNC2, SNX21, AL008726.1, ENSG00000235525, CD40, SLC13A3, SLC2A10, AL031666.3, RNU6-563P, ENSG00000215448, RNA5SP486, ENSG00000234967, AL121888.2, AL035106.1, SNORD12, ENSG00000277967, ENSG00000283529, ENSG00000290421, KCNB1, KRT18P4,
SNAI1, LINC01275, LINC01273, CEBPB, AL391097.3, ENSG00000287886, AC006076.1, BCAS1, ENSG00000280387, AL109806.2, LINC01716, AL035541.1, ANKRD60, ENSG00000124224, RAB22A, ENSG00000291067, APCDD1L-DT, AL139349.1, TUBB1, PHACTR3, AL365229.1, TAF4, LOC105372705, AL354836.1, NTSR1,
ENSG00000223669, ENSG00000233838, ENSG00000236527, AL117379.1, AL096828.1, MIR124-3, AL355803.1, OPRL1, RGS19, MYT1, LOC102724023, ANKRD20A11P, ENSG00000277572, ABCC13, RBMX2P1, LINC01549, BTG3, MIR548XHG, ENSG00000271486, NCAM2, LINC01684, AP000233.2, LINC00515, JAM2, AP001439.1,
CYYR1, LINC01697, ENSG00000236056, ENSG00000232118, ENSG00000174680, AF096876.1, KRTAP20-1, KRTAP21-3, SOD1, ENSG00000234509, LOC124900469, ENSG00000230323, EVA1C, ENSG00000229007, ENSG00000252045, PAXBP1, EPCIP-AS1, AP000290.1, SON, MIR6501, KCNE1, LINC01426, RUNX1-AS1, RNU6-992P, ENSG00000226054,
CBR3, CHAF1B, ENSG00000237646, ENSG00000215734, RIPPLY3, ENSG00000289538, KCNJ6, ENSG00000231123, ENSG00000289404, LINC00114, LINC01700, MIR6508, B3GALT5, AF064860.1, BACE2, MIR3197, FAM3B, AP001610.3, LINC00112, LINC00479, ENSG00000289513, ENSG00000289322, TFF2, AATBC, AGPAT3
